Organism: Homo sapiens
Source: ChEA3 tissue library, muscle
Content: genes co-expressed with the factor in samples of this tissue

Co-expressed genes (300):
MEF2D, DCAF5, RXRA, TBC1D17, FOXJ2, EPS15L1, ZNF592, CBX7, ZER1, FBXW4, USP2, DENND4B, SYNPO, WDTC1, ZNRF1, MLLT6, TADA2B, TRAPPC9, FOXO4, CNKSR1, EEF1A2, MAPT, SEMA4D, THRA, RNF10,
PLCD3, MN1, FYCO1, MLXIP, CAMK2B, NEURL1, NFATC1, PCIF1, RANBP10, NATD1, PPP1R1A, KCNJ11, PDK2, ASB10, ARHGEF10L, POU6F1, NFIX, KIF1C, ILRUN, EEPD1, NFIC, PACS2, TOM1, UBAC1, PROB1,
MAU2, TFEB, DYRK1B, PLEKHM2, FXYD1, TMEM94, SPEG, DUSP26, LRRC20, ASB2, SMTNL2, PDE4A, NFE2L1, KANSL3, TRIM54, CRAT, SATB1, CUEDC1, MVB12B, VPS4A, COX6A2, CLUH, SEMA6C, RGMA, PERM1,
AGPAT3, IPO13, TOB2, ATP2B2, RMND5B, RNF157, PRPF40B, TCAP, C10orf71, ADSS1, RASA4, MBP, ASB16, MAF1, MKNK2, CRY2, KCNT1, SBK1, ARAF, PLPP7, MAP2K7, PHF2, PEX5, TMOD4, IQSEC1,
ZBTB47, MYLK2, KCNA7, FBXO31, TEF, HIF1AN, TCEA3, ANKRD23, RORC, MAPK12, KLHL38, COQ8A, MAST2, CHCHD10, DCAF8, PNPLA7, C22orf39, ACADS, SLC29A2, DVL1, KCNJ12, ZNF710, ART1, P2RY2, VWA7,
STIM1, UCKL1, TRAK1, SCN4A, SCN1B, NLRX1, CELSR2, TMEM201, CAND2, RASA4B, JPH1, SMTNL1, MYBPC2, ZNF76, ACSS2, ULK1, AP3S2, MAOB, DMTN, TESK1, ATP2A1, MYO18A, FAAH, LDB3, GYS1,
ALDH1L1, AKAP1, FLII, STAT5B, RNF123, WNK2, TLE2, POLL, USP19, RCSD1, CTDNEP1, ACO2, FHOD1, TRIM7, UBE2QL1, PYGM, ZNF358, RSAD1, PHKG1, TMEM143, LDHD, OGDH, LRRC14B, CAMK2A, MOB2,
KLHL30, SLC25A42, HHATL, CACNB1, ZNF853, EZH1, NOL3, SPSB3, PIP4K2B, TPPP, MYOZ3, HSF1, GAMT, PTP4A3, ACADVL, ECH1, SDHA, DNAJB5, UBE2D4, NMNAT3, PACSIN3, CLIC5, DGKZ, D2HGDH, IMPA2,
PARVB, KCTD2, ST3GAL3, IKZF4, MDH2, IDH2, ADHFE1, ARHGEF37, NOS1, SP2, SLC24A3, LINGO4, AMIGO1, TMEM52, CASTOR3P, CARM1, MFN2, PPM1J, CRYAB, RPL3L, SYPL2, ZNF423, SLC48A1, HRC, ZNF784,
ALKBH5, HADH, JPH2, CPT1B, EXOC3, SH2B2, RILP, FHL3, PEBP4, PPP1R3F, ZNF672, STAC3, MACROD1, TMEM38A, MYADML2, CORO6, MAN2A2, BAG1, LBX1, TNNC2, ATP5F1D, CACNG1, DBNDD2, MED25, CCDC69,
GPT2, CAP2, CACNG6, GSTM4, ALDH5A1, CAMTA2, SPTBN4, HSPB8, DIP2C, TMOD1, ATG4D, RPUSD4, ZNF865, PRKN, UCP3, CLCN1, TRIP10, RILPL1, C19orf47, RERE, PGPEP1L, SIRT3, PLCD4, DEXI, DNAJB6,
MAP3K10, NRDC, MIB2, CHRNA10, PGM1, DPF3, DUSP22, BIN1, NDRG2, ALDH4A1, REPIN1, DUSP3, TECR, DCAF11, ANK1, SYNGR2, HAGH, KAT8, PLA2G4F, CNNM4, PRICKLE3, UBE3B, PGAM2, LMO1, C1orf21

Transcription factor: ZHX2 (zinc fingers and homeoboxes 2)
